Organism: Homo sapiens
Source: TFLink, small- and large-scale evidence (part 2 of 2)

Targets, continued:
MTIF3, MTMR10, MTMR11, MTMR4, MTMR9, MTRES1, MTREX, MTRR, MTSS1, MTSS2, MTTP, MTUS1, MTX1, MTX2, MUC1, MUL1, MUS81, MVD, MVK, MXD4, MXI1, MYADM, MYB, MYC, MYCL,
MYEOV, MYH10, MYH9, MYL12A, MYL12B, MYL6B, MYLIP, MYNN, MYO19, MYO1B, MYO5A, MYO5C, MYO6, MYO7A, MYO9B, MYOM3, MYT1, MZF1, MZT2A, MZT2B, N4BP1, N4BP2, N4BP3, NAA16, NAA20,
NAA40, NAAA, NAB2, NABP2, NACC2, NADK2, NAF1, NANOS2, NANOS3, NANP, NANS, NAPA, NAPB, NAPEPLD, NARS1, NAT10, NBAS, NBEAL2, NBL1, NBPF11, NBPF9, NBR1, NCAPG2, NCAPH2, NCBP1,
NCBP2, NCBP2AS2, NCBP3, NCCRP1, NCDN, NCF2, NCK1, NCKIPSD, NCOA2, NCOA3, NCOA5, NCOR2, NCR3LG1, NDC1, NDC80, NDOR1, NDST2, NDUFA10, NDUFA7, NDUFAB1, NDUFAF1, NDUFAF3, NDUFAF4, NDUFAF6, NDUFAF7,
NDUFB10, NDUFB3, NDUFB6, NDUFB7, NDUFB9, NDUFC2-KCTD14, NDUFS1, NDUFS3, NDUFS4, NDUFS5, NDUFS6, NDUFS7, NDUFV1, NDUFV3, NECAB1, NECAB2, NECAP1, NECAP2, NECTIN1, NECTIN2, NEDD4L, NEIL1, NEIL3, NEK1, NEK4,
NEK7, NEK8, NELFA, NELFB, NELFE, NEMF, NEMP1, NEMP2, NES, NEURL2, NF2, NFATC2, NFE2L1, NFE2L2, NFIB, NFIC, NFIL3, NFIX, NFKBIA, NFKBIB, NFS1, NFU1, NFX1, NFYA, NGDN,
NGRN, NHEJ1, NHLRC1, NHLRC3, NHP2, NHSL1, NIBAN1, NIBAN2, NIN, NINJ1, NINJ2, NIPA2, NIPAL2, NIPAL3, NIPSNAP2, NIPSNAP3B, NKAIN4, NKAPD1, NMD3, NME1, NME2, NME3, NME4, NME6, NMRK1,
NOC4L, NOCT, NOD1, NOG, NOL10, NOL11, NOLC1, NOM1, NOP2, NOP53, NOP9, NOS2, NOSIP, NOTCH1, NOXA1, NOXO1, NPAS4, NPB, NPC1L1, NPDC1, NPFFR2, NPHP1, NPHP4, NPHS1, NPIPB2,
NPL, NPM3, NPPB, NPPC, NPR1, NPRL2, NPTN, NPTXR, NPW, NQO1, NR1D1, NR1H2, NR2C2, NR2C2AP, NR2F2, NR2F6, NR3C1, NR4A2, NR4A3, NR6A1, NRARP, NRAS, NRBF2, NRBP1, NRDC,
NRF1, NRG2, NRL, NRSN2, NSA2, NSD2, NSD3, NSL1, NSMAF, NSMCE1, NSMCE2, NSMCE3, NSMCE4A, NSMF, NSUN2, NSUN6, NT5C, NT5DC1, NT5DC3, NTHL1, NTMT1, NTN1, NTRK1, NTRK2, NTSR1,
NTSR2, NUAK2, NUBP2, NUBPL, NUDCD1, NUDCD2, NUDT16L1, NUDT18, NUDT22, NUDT3, NUDT8, NUFIP1, NUFIP2, NUP107, NUP133, NUP153, NUP155, NUP205, NUP214, NUP37, NUP42, NUP43, NUP50, NUP54, NUP58,
NUP85, NUS1, NUSAP1, NUTF2, NVL, NXF1, NXNL2, NXPH1, NXPH3, NXT1, NYAP1, OAZ3, OBSL1, OCLN, ODAD1, ODC1, ODR4, OGDH, OGDHL, OGFOD3, OGG1, OLFM1, OLFM2, OLFML2A, OLFML3,
OMA1, OPLAH, ORAI1, ORC2, ORC3, ORMDL1, ORMDL3, OSBPL6, OSBPL7, OSBPL8, OSCP1, OSER1, OSGIN1, OSGIN2, OSM, OSTF1, OTUD1, OTUD3, OTUD6B, OTULIN, OVCA2, OVOL1, OXNAD1, OXSR1, P2RY2,
P2RY8, P3H1, P4HA1, P4HA2, P4HTM, PAAF1, PABIR1, PABIR2, PABIR3, PABPC1, PACRGL, PACS2, PACSIN1, PADI2, PAFAH1B1, PAFAH2, PAGR1, PAH, PAIP2B, PAK1, PAK1IP1, PALM2AKAP2, PAN2, PANK3, PANX1,
PAPLN, PAQR4, PARD3, PARD3B, PARD6A, PARD6B, PARK7, PARL, PARP2, PARP3, PARP4, PARPBP, PASK, PATL1, PATZ1, PAX5, PAX9, PAXBP1, PAXIP1, PAXX, PBX2, PBX3, PC, PCBD2, PCBP1,
PCBP2, PCBP4, PCDH1, PCDHAC2, PCGF2, PCID2, PCLAF, PCM1, PCNP, PCNT, PCNX1, PCNX4, PCSK4, PCYT1A, PCYT2, PDAP1, PDCD10, PDCD2, PDCD5, PDCD6, PDCD7, PDCL3, PDE10A, PDE4A, PDE4C,
PDE6D, PDE7A, PDE8A, PDF, PDGFA, PDGFB, PDHA1, PDHX, PDIA4, PDIA5, PDK3, PDLIM7, PDS5B, PDSS1, PDSS2, PDXK, PDZD2, PDZK1, PEAK1, PEDS1, PEDS1-UBE2V1, PEF1, PELP1, PEMT, PERCC1,
PERP, PES1, PET100, PET117, PEX10, PEX11B, PEX12, PEX13, PEX14, PEX3, PEX7, PFAS, PFDN1, PFDN4, PFKFB3, PFKL, PFN1, PFN2, PFN4, PGA3, PGAM5, PGBD4, PGM2L1, PGP, PGPEP1,
PHB2, PHF1, PHF19, PHF20L1, PHF21A, PHF3, PHF5A, PHF6, PHF7, PHIP, PHKA2, PHKG2, PHLDA2, PHLDA3, PHLDB1, PHPT1, PHTF1, PHTF2, PHYH, PHYHIP, PHYKPL, PI16, PIDD1, PIERCE2, PIEZO1,
PIGA, PIGB, PIGBOS1, PIGC, PIGG, PIGL, PIGO, PIGP, PIGQ, PIGT, PIGU, PIGV, PIGW, PIGZ, PIH1D2, PIK3R1, PIK3R4, PIKFYVE, PIM3, PIN1, PIN4, PINLYP, PINX1, PIP4K2C, PIP4P2,
PIP5K1A, PIP5K1C, PIP5KL1, PISD, PITHD1, PITPNC1, PITPNM1, PITRM1, PJVK, PKD1L2, PKD2, PKIB, PKIG, PKM, PKMYT1, PKN2, PKN3, PKNOX1, PKP1, PKP2, PKP4, PLA2G15, PLA2G4B, PLA2G4C, PLA2R1,
PLAA, PLAG1, PLAU, PLBD1, PLBD2, PLCB4, PLCG1, PLCH1, PLCL1, PLCXD1, PLD6, PLEC, PLEK2, PLEKHA1, PLEKHA3, PLEKHA6, PLEKHB2, PLEKHD1, PLEKHF2, PLEKHG2, PLEKHG3, PLEKHH1, PLEKHM3, PLEKHN1, PLK2,
PLK3, PLLP, PLP2, PLPBP, PLPP6, PLS1, PLSCR3, PLXDC2, PLXND1, PM20D2, PMVK, PNISR, PNKP, PNMA8A, PNO1, PNPLA4, PNPLA6, PNPLA7, PNRC1, POC5, PODNL1, POFUT3, POFUT4, POGK, POGLUT2,
POLA1, POLB, POLD3, POLDIP2, POLE, POLE3, POLE4, POLG, POLG2, POLM, POLR1B, POLR1C, POLR1D, POLR1F, POLR1G, POLR1H, POLR2A, POLR2D, POLR2F, POLR2G, POLR2H, POLR2K, POLR3A, POLR3C, POLR3D,
POLR3E, POLR3F, POM121, POM121C, POMZP3, POP1, POP4, POP7, POT1, POU3F1, PPA2, PPAN, PPARD, PPARGC1B, PPAT, PPDPF, PPEF1, PPFIA1, PPFIA3, PPHLN1, PPIG, PPIL2, PPIL4, PPIL6, PPIP5K2,
PPM1B, PPM1D, PPM1E, PPM1H, PPME1, PPP1CA, PPP1CB, PPP1R10, PPP1R12B, PPP1R12C, PPP1R13B, PPP1R14B, PPP1R15B, PPP1R18, PPP1R21, PPP1R26, PPP1R35, PPP1R3D, PPP1R7, PPP1R9B, PPP2CA, PPP2R1B, PPP2R2D, PPP2R3B, PPP2R5A,
PPP2R5B, PPP2R5C, PPP3CC, PPP4C, PPP4R3A, PPP6C, PPP6R1, PPP6R2, PPP6R3, PPT2, PPWD1, PRADC1, PRAME, PRC1, PRDM15, PRDM2, PRDM4, PRDX6, PRELID1, PRELID2, PRELID3A, PRELID3B, PREP, PREPL, PREX1,
PRICKLE2, PRIMA1, PRKAB2, PRKACA, PRKAG2, PRKAR1A, PRKCA, PRKCD, PRKCE, PRKCI, PRKCZ, PRKD2, PRKDC, PRKRA, PRKRIP1, PRLR, PRMT2, PRMT3, PRMT5, PRMT6, PRMT9, PROKR1, PROM2, PROS1, PROSER1,
PROSER2, PRPF31, PRPF38A, PRPF40A, PRPF6, PRPSAP1, PRPSAP2, PRR11, PRR12, PRR14, PRR15L, PRR3, PRR35, PRR7, PRRC2A, PRRC2B, PRRG2, PRRT1, PRRT1B, PRRT2, PRRT3, PRRT4, PRSS16, PRSS22, PRTG,
PRUNE1, PRUNE2, PRXL2B, PRXL2C, PSAP, PSCA, PSD, PSEN2, PSKH1, PSMA1, PSMA4, PSMA5, PSMA7, PSMB1, PSMC3IP, PSMC5, PSMD1, PSMD10, PSMD12, PSMD3, PSMD7, PSMD8, PSMD9, PSME3, PSME3IP1,
PSMG2, PSTK, PSTPIP2, PTAFR, PTCD1, PTCD2, PTCH1, PTDSS1, PTEN, PTGER2, PTGES3, PTGES3L, PTH2, PTK6, PTMA, PTMS, PTOV1, PTP4A2, PTPDC1, PTPMT1, PTPN11, PTPN18, PTPN21, PTPN23, PTPN3,
PTPN9, PTPRE, PTPRF, PTPRG, PTPRH, PTS, PTTG1IP, PUF60, PUM3, PURA, PURB, PURG, PUS7L, PUSL1, PVALEF, PWP1, PWWP2B, PWWP3A, PXDC1, PXK, PXMP2, PXMP4, PXN, PXT1, PYGB,
QKI, QRICH1, QSER1, QTGAL, QTRT2, R3HDM2, RAB10, RAB11B, RAB11FIP2, RAB11FIP3, RAB12, RAB14, RAB1A, RAB21, RAB26, RAB27A, RAB28, RAB29, RAB2B, RAB30, RAB32, RAB34, RAB3C, RAB40B, RAB4A,
RAB4B, RAB6A, RAB6B, RAB8B, RABEP1, RABEP2, RABEPK, RABGAP1, RABGGTA, RABL3, RACGAP1, RAD17, RAD18, RAD51C, RAD52, RAD54L, RAD9A, RAD9B, RAE1, RAET1G, RAET1L, RAF1, RAG1, RAI1, RALA,
RALBP1, RALGAPA1, RALGDS, RALGPS1, RALGPS2, RALY, RAN, RANBP1, RANBP2, RANBP6, RANBP9, RANGAP1, RAP2B, RAPGEF6, RAPGEFL1, RAPH1, RARA, RARS1, RARS2, RASAL1, RASD1, RASEF, RASGRF1, RASGRP2, RASGRP4,
RASL11B, RASSF8, RAVER1, RB1, RBBP5, RBBP8NL, RBBP9, RBFA, RBIS, RBKS, RBL1, RBM12, RBM14, RBM15, RBM15B, RBM17, RBM18, RBM19, RBM20, RBM22, RBM25, RBM28, RBM34, RBM38, RBM39,
RBM42, RBM45, RBM4B, RBM6, RBM8A, RBP5, RBX1, RC3H1, RCC2, RCE1, RCN3, RCOR1, RDH14, RECQL4, RECQL5, REEP4, REL, RELA, RELT, REPIN1, REPS1, RERG, RESF1, REV1, REV3L,
REXO1, REXO4, REXO5, RFC1, RFC2, RFC3, RFK, RFLNA, RFPL3S, RFT1, RFX1, RFX3, RFX5, RGCC, RGL1, RGL2, RGL3, RGS10, RGS12, RGS2, RGS20, RGS6, RGS9, RHBDD1, RHBDF1,
RHBDF2, RHCE, RHCG, RHEB, RHEBL1, RHOB, RHOBTB2, RHOBTB3, RHOC, RHOD, RHOT1, RHOT2, RHOU, RHPN1, RIC1, RIC8B, RIF1, RILPL1, RILPL2, RIMS2, RIN1, RIN2, RING1, RIOX1, RIPK1,
RIPK2, RIPK4, RIPOR3, RIPPLY3, RITA1, RLF, RMC1, RMDN1, RMDN3, RMI1, RMND5B, RNASE4, RNASEH1, RNASEH2A, RNASEH2C, RNASEK, RNASEK-C17orf49, RNASEL, RND2, RNF113A, RNF114, RNF115, RNF121, RNF13, RNF130,
RNF138, RNF139, RNF141, RNF144A, RNF145, RNF151, RNF157, RNF166, RNF168, RNF180, RNF187, RNF2, RNF207, RNF208, RNF213, RNF215, RNF223, RNF224, RNF32, RNF38, RNF39, RNF40, RNF41, RNF43, RNF6,
RNF7, RNFT1, RNFT2, RNH1, RNMT, RNPEP, RNPEPL1, RNPS1, RO60, ROGDI, ROMO1, ROR1, RORC, RPA1, RPA2, RPAP1, RPAP3, RPH3AL, RPIA, RPL10, RPL12, RPL13, RPL13A, RPL18, RPL21,
RPL23, RPL23A, RPL24, RPL26, RPL31, RPL32, RPL35, RPL35A, RPL36, RPL36A, RPL36A-HNRNPH2, RPL36AL, RPL37, RPL39, RPL3L, RPL41, RPL5, RPL6, RPL7A, RPL7L1, RPL8, RPL9, RPLP2, RPN1, RPN2,
RPP14, RPP38, RPRD1B, RPRM, RPS12, RPS13, RPS14, RPS15A, RPS17, RPS18, RPS19, RPS2, RPS21, RPS23, RPS26, RPS28, RPS29, RPS3, RPS3A, RPS4X, RPS5, RPS6, RPS6KA3, RPS6KA4, RPS6KA5,
RPS6KB1, RPS6KB2, RPS7, RPS8, RPUSD2, RRAGD, RRAS, RRBP1, RREB1, RRM1, RRM2, RRM2B, RRP1, RRP15, RRP1B, RRP9, RSAD1, RSAD2, RSBN1, RSF1, RSPH14, RSPH4A, RSPRY1, RTBDN, RTF1,
RTF2, RTKN, RTKN2, RTL10, RTL8A, RTN4, RTRAF, RUBCN, RUFY2, RUNDC1, RUSC2, RUVBL2, RWDD1, RWDD2B, RXFP3, RXRB, RYBP, S100A11, S100A2, S100A8, S100Z, SAAL1, SACK1D, SACK1E, SACK1G,
SACM1L, SAE1, SAMD10, SAMD11, SAMD4A, SAMHD1, SAMM50, SAMTOR, SANBR, SAP130, SAP30BP, SAPCD2, SAR1A, SARM1, SARS2, SART1, SART3, SAT1, SAV1, SAXO5, SBDS, SBNO2, SCAF1, SCAF11, SCAF4,
SCAF8, SCAI, SCAMP1, SCAMP5, SCARB1, SCD5, SCFD2, SCG3, SCLY, SCN1B, SCN4A, SCN9A, SCO2, SCRIB, SCRN2, SCRT1, SCYL3, SDC1, SDCBP2, SDCCAG8, SDE2, SDF2L1, SDHAF2, SDK1, SDK2,
SDR39U1, SDR42E1, SDSL, SEC13, SEC14L2, SEC14L5, SEC16A, SEC22A, SEC22B, SEC23A, SEC24A, SEC24B, SEC24C, SEC31A, SEC61B, SECISBP2, SECISBP2L, SELENOF, SELENOH, SELENOK, SELENOM, SELENOS, SELENOW, SELL, SEM1,
SEMA3B, SEMA4B, SEMA4C, SEMA4D, SEMA5A, SEMA7A, SENP1, SENP2, SENP3, SENP3-EIF4A1, SENP5, SEPTIN10, SEPTIN11, SEPTIN2, SEPTIN7, SEPTIN9, SERAC1, SERBP1, SERF2, SERGEF, SERP1, SERPINA3, SERPINI1, SERTAD3, SESN1,
SETD1A, SETD2, SETD3, SETMAR, SETX, SEZ6L, SEZ6L2, SF3A1, SF3B2, SF3B5, SFR1, SFRP5, SFT2D2, SFT2D3, SFXN3, SFXN4, SGF29, SGMS1, SGMS2, SGO2, SGPL1, SGSM1, SGSM3, SGTA, SH2B1,
SH2B3, SH2D2A, SH2D4B, SH2D6, SH2D7, SH3BGR, SH3BGRL2, SH3D19, SH3GL3, SH3RF1, SH3YL1, SHARPIN, SHB, SHC4, SHISA2, SHLD3, SHROOM2, SIDT2, SIGIRR, SIK2, SIKE1, SIL1, SIM2, SINHCAF, SIPA1L3,
SIRT2, SIRT5, SIRT6, SIVA1, SIX4, SIX5, SKA2, SKI, SKIC2, SKIC8, SKP1, SKP2, SLAIN2, SLBP, SLC10A3, SLC10A7, SLC12A6, SLC16A1, SLC16A5, SLC16A6, SLC17A7, SLC19A1, SLC19A2, SLC1A1, SLC1A4,
SLC20A1, SLC20A2, SLC22A23, SLC22A4, SLC22A5, SLC24A1, SLC24A3, SLC25A1, SLC25A10, SLC25A12, SLC25A13, SLC25A15, SLC25A16, SLC25A19, SLC25A22, SLC25A29, SLC25A3, SLC25A30, SLC25A32, SLC25A36, SLC25A39, SLC25A40, SLC25A42, SLC25A5, SLC25A51,
SLC25A53, SLC25A6, SLC26A1, SLC26A5, SLC26A6, SLC26A8, SLC27A1, SLC27A2, SLC27A4, SLC27A5, SLC29A4, SLC2A10, SLC2A4, SLC2A4RG, SLC30A1, SLC30A9, SLC31A2, SLC33A1, SLC33A2, SLC35A4, SLC35A5, SLC35B1, SLC35B4, SLC35D3, SLC35E1,
SLC35E2A, SLC35E3, SLC35F5, SLC35G6, SLC38A6, SLC39A10, SLC39A13, SLC39A6, SLC39A7, SLC3A2, SLC41A2, SLC43A3, SLC44A1, SLC45A3, SLC46A2, SLC46A3, SLC48A1, SLC49A4, SLC4A1AP, SLC4A2, SLC4A7, SLC4A8, SLC51A, SLC5A11, SLC66A1,
SLC66A3, SLC6A17, SLC71A1, SLC71A2, SLC71A3P, SLC75A1, SLC7A1, SLC7A6, SLC8A3, SLC9A2, SLC9A6, SLC9B1, SLC9D1, SLCO3A1, SLCO4A1, SLCO4C1, SLIRP-OT1, SLK, SLTM, SLX9, SMAD6, SMAD7, SMARCA4, SMARCAD1, SMARCC1,
SMARCC2, SMARCD2, SMARCD3, SMC2, SMC4, SMCP, SMCR8, SMG6, SMG7, SMIM10L1, SMIM12, SMIM13, SMIM19, SMIM30, SMIM39, SMIM5, SMIM7, SMKR1, SMPD2, SMPD3, SMPD4, SMU1, SMURF1, SNAI1, SNAI2,
SNAI3, SNAP23, SNAP29, SNAPC3, SNAPC4, SNAPC5, SNAPIN, SNCB, SND1, SNF8, SNRK, SNRNP25, SNRNP40, SNRNP70, SNRPA, SNRPA1, SNRPB, SNRPB2, SNRPC, SNRPD1, SNRPE, SNRPF, SNTB2, SNU13, SNX11,
SNX13, SNX16, SNX17, SNX21, SNX27, SNX29, SNX3, SNX33, SNX8, SOCS1, SOCS3, SOCS4, SOCS5, SOHLH2, SORT1, SOS1, SOWAHC, SOWAHD, SOX12, SOX18, SOX7, SP3, SP8, SPACA9, SPAG1,
SPAG17, SPAG5, SPAG9, SPART, SPATA1, SPATA2, SPATA24, SPATA2L, SPATA7, SPCS1, SPCS2, SPCS3, SPECC1, SPEN, SPG7, SPHK2, SPI1, SPIN1, SPINK4, SPINT2, SPIRE2, SPMIP8, SPPL2A, SPR, SPRED1,
SPRED2, SPRING, SPRYD4, SPRYD7, SPSB1, SPSB3, SPSB4, SPTAN1, SPTBN4, SPTLC1, SPTLC2, SPTY2D1, SQLE, SRCIN1, SRD5A1, SRD5A3, SREBF2, SREK1, SRF, SRFBP1, SRGAP1, SRGAP3, SRPRA, SRPX, SRR,
SRRD, SRRM2, SRRM5, SRRT, SRSF1, SRSF11, SRSF3, SRSF4, SRSF5, SRSF7, SRSF9, SRXN1, SS18, SSBP1, SSBP4, SSH3, SSNA1, SSR2, SSR4, SSTR5, SSU72, SSX2IP, ST13, ST20, ST3GAL1,
ST3GAL3, ST7, ST7L, ST8SIA6, STAG1, STAG2, STAM, STAM2, STAP2, STARD13, STARD4, STARD7, STAT3, STAT5B, STC2, STEAP3, STEAP4, STEEP1, STIM2, STIMATE, STIMATE-MUSTN1, STIP1, STK10, STK11IP, STK16,
STK26, STK32C, STK4, STKLD1, STMN1, STMP1, STOM, STON2, STPG1, STRADB, STRBP, STRIP2, STRN, STRN3, STT3A, STUB1, STX10, STX11, STX16, STX16-NPEPL1, STX18, STX1A, STX2, STX5, STXBP1,
STXBP3, SUCLA2, SUCLG1, SUDS3, SUFU, SUGCT, SUGP2, SULF2, SULT2B1, SUMO2, SUN1, SUN2, SUPT20H, SUPT7L, SUPV3L1, SURF1, SURF2, SURF4, SURF6, SUZ12, SV2C, SVIL, SYAP1, SYBU, SYCP2,
SYDE2, SYF2, SYK, SYMPK, SYNCRIP, SYNDIG1, SYNE2, SYNE4, SYNGAP1, SYNJ2, SYP, SYPL1, SYPL2, SYT10, SYT17, SYT7, SYT8, SYTL1, SYVN1, SZRD1, TAB1, TACR1, TAF11, TAF1B, TAF1C,
TAF3, TAF4, TAF9, TAFAZZIN, TAGLN2, TAOK2, TARBP2, TARS1, TARS2, TARS3, TATDN1, TATDN3, TBC1D1, TBC1D13, TBC1D14, TBC1D17, TBC1D2, TBC1D22A, TBC1D24, TBC1D30, TBC1D31, TBC1D4, TBC1D8, TBCB, TBCCD1,
TBCD, TBCE, TBCK, TBK1, TBL2, TBL3, TBP, TBPL1, TBR1, TBX2, TBX3, TBX6, TCAIM, TCEA2, TCEANC2, TCF12, TCF3, TCF7L1, TCF7L2, TCFL5, TCHP, TCIRG1, TCP11L1, TCTA, TCTN1,
TCTN3, TDP2, TDRD10, TDRD3, TDRD5, TDRD7, TDRKH, TEAD1, TEAD3, TEAD4, TECPR1, TENM4, TENT4A, TENT4B, TENT5A, TEP1, TEPSIN, TES, TESC, TET1, TET3, TEX10, TEX14, TEX2, TEX22,
TEX38, TEX53, TFAP2A, TFAP2C, TFDP2, TFF1, TFIP11, TFPI2, TFPT, TFR2, TGFB1, TGFB2, TGFBI, TGFBR2, TGFBR3, TGIF2, TGIF2-RAB5IF, THADA, THAP4, THAP7, THAP9, THBD, THBS1, THBS3, THEM4,
THEM6, THOC1, THOC6, THOC7, THOP1, THRAP3, THRB, THSD4, THTPA, THUMPD1, TIA1, TICAM1, TICAM2, TIFA, TIGD1, TIGD2, TIGD3, TIGD5, TIGD6, TIMM10B, TIMM13, TIMM17A, TIMM21, TIMM29, TIMM44,
TIMM9, TIMP1, TINCR, TINF2, TIPARP, TIPIN, TJP2, TJP3, TK1, TK2, TKFC, TLCD1, TLCD3A, TLCD3B, TLK2, TLN1, TLN2, TLNRD1, TM2D3, TM7SF2, TM7SF3, TM9SF1, TM9SF4, TMBIM6, TMC6,
TMC7, TMCC3, TMCO1, TMED2, TMED5, TMED7, TMEM106B, TMEM11, TMEM120A, TMEM121, TMEM127, TMEM128, TMEM132A, TMEM134, TMEM135, TMEM147, TMEM14B, TMEM14C, TMEM151A, TMEM160, TMEM165, TMEM168, TMEM170B, TMEM175, TMEM178B,
TMEM179B, TMEM183A, TMEM184C, TMEM185B, TMEM198, TMEM200B, TMEM203, TMEM208, TMEM214, TMEM222, TMEM229B, TMEM230, TMEM231, TMEM232, TMEM237, TMEM242, TMEM245, TMEM248, TMEM250, TMEM263, TMEM266, TMEM267, TMEM272, TMEM35B, TMEM38A,
TMEM38B, TMEM39A, TMEM41B, TMEM44, TMEM50B, TMEM59, TMEM60, TMEM62, TMEM63B, TMEM64, TMEM65, TMEM68, TMEM70, TMEM9B, TMIE, TMOD2, TMPPE, TMPRSS11F, TMPRSS13, TMPRSS6, TMSB10, TMSB4X, TMTC2, TMTC3, TMTC4,
TMUB1, TMX2, TMX3, TMX4, TNFAIP1, TNFAIP3, TNFRSF10B, TNFRSF18, TNFRSF21, TNFSF13, TNIK, TNK2, TNKS, TNKS2, TNNC2, TNNT1, TNPO1, TNPO2, TNRC18, TNRC6C, TNS1, TOB2, TOMM20, TOMM6, TONSL,
TOP1, TOP2B, TOP3A, TOP3B, TOP6BL, TOPORS, TOR1A, TOR1AIP1, TOR1B, TOR2A, TPCN2, TPD52L2, TPGS2, TPM1, TPM3, TPP2, TPR, TPRA1, TPRN, TPST1, TPT1, TRA2B, TRADD, TRAF1, TRAF2,
TRAF3, TRAF4, TRAF6, TRAF7, TRAJ6, TRAJ7, TRAK2, TRAM2, TRAP1, TRAPPC10, TRAPPC12, TRAPPC13, TRAPPC2, TRAPPC2B, TRAPPC3, TRAPPC4, TRAPPC5, TRAPPC6B, TRAPPC9, TRBV30, TRBV6-1, TRERF1, TREX1, TREX2, TRIAP1,
TRIB1, TRIM24, TRIM25, TRIM27, TRIM33, TRIM37, TRIM39, TRIM4, TRIM41, TRIM44, TRIM45, TRIM52, TRIM56, TRIM65, TRIM69, TRIM7, TRIM71, TRIO, TRIP13, TRIP4, TRIP6, TRMT10A, TRMT10C, TRMT112, TRMT2A,
TRMT44, TRMT5, TRMT6, TRMT61A, TRMT61B, TRNP1, TRPM4, TRPM7, TRPS1, TRUB1, TRUB2, TSC1, TSC2, TSC22D1, TSC22D2, TSC22D4, TSEN15, TSEN34, TSEN54, TSFM, TSLIG2, TSLIG3A, TSLIG3B, TSLIG3C, TSLP,
TSN, TSNARE1, TSNAX, TSNAX-DISC1, TSPAN13, TSPAN17, TSPAN2, TSPAN31, TSPAN9, TSPEAR, TSR1, TSR3, TSTD2, TTC1, TTC13, TTC21A, TTC21B, TTC22, TTC32, TTC4, TTC6, TTC7A, TTC9, TTC9C, TTF2,
TTI1, TTL, TTLL11, TTLL4, TTLL5, TTLL6, TTPA, TTPAL, TUBA1C, TUBA4A, TUBB2A, TUBB4B, TUBD1, TUBGCP3, TUBGCP6, TUFM, TUSC1, TUSC2, TUT7, TVP23B, TWF1, TWF2, TXLNA, TXLNG, TXN,
TXNDC11, TXNDC16, TXNIP, TXNRD2, TXNRD3, TYK2, TYMS, TYRO3, TYSND1, TYW2, TYW5, TZMP1, U2SURP, UBA52, UBAC1, UBALD1, UBAP2, UBC, UBE2C, UBE2D3, UBE2D4, UBE2I, UBE2J1, UBE2K, UBE2N,
UBE2O, UBE2Q1, UBE2R2, UBE2T, UBE2V2, UBE2Z, UBE3B, UBE3D, UBE4A, UBL3, UBN1, UBQLN1, UBQLN2, UBQLN4, UBR2, UBR4, UBR7, UBTD2, UBTF, UBXN1, UBXN2A, UBXN4, UCHL3, UCHL5, UCK1,
UCKL1, UCP2, UEVLD, UFL1, UFM1, UFSP1, UGCG, UGP2, UIMC1, ULBP1, ULBP2, ULK2, ULK3, UMAD1, UMPS, UNC13D, UNC45A, UNC50, UNC5A, UNC5C, UNK, UNKL, UPF2, UPRT, UQCC4,
UQCC6, UQCRB, UQCRC2, UQCRH, URB2, URGCP, USF2, USP12, USP14, USP15, USP16, USP20, USP22, USP24, USP3, USP31, USP33, USP34, USP35, USP38, USP39, USP4, USP40, USP42, USP49,
USP54, USP6NL, USP8, USP9X, USPL1, UST, UTP11, UTP14A, UTP15, UTP3, UTRN, UVSSA, UXT, VAMP2, VAMP3, VAMP4, VAMP7, VAMP8, VANGL1, VAPA, VARS1, VARS2, VASH1, VASN, VASP,
VAV2, VAX2, VCPKMT, VDAC1, VDAC2, VDAC3, VDR, VEGFA, VEGFB, VEZF1, VGLL4, VIM, VIPR2, VIRMA, VLDLR, VMA12, VMA21, VMA22, VMAC, VPS13B, VPS16, VPS18, VPS25, VPS26C, VPS29,
VPS35L, VPS36, VPS37A, VPS37B, VPS37C, VPS37D, VPS4A, VPS4B, VPS50, VPS52, VPS72, VPS8, VPS9D1, VRK1, VRTN, VSIG10, VSIG8, VTCN1, VTI1B, VTN, VWA1, VWA3B, VWC2L, VWDE, WAC,
WAPL, WARS1, WASF1, WASHC5, WBP4, WDFY1, WDFY3, WDHD1, WDPCP, WDR11, WDR12, WDR18, WDR25, WDR27, WDR31, WDR36, WDR37, WDR38, WDR4, WDR43, WDR48, WDR53, WDR54, WDR55, WDR74,
WDR75, WDR81, WDR87, WDR89, WDR91, WDSUB1, WDTC1, WEE1, WFDC3, WHR1, WHRN, WIPF1, WIZ, WNK1, WNT1, WNT11, WRAP73, WRN, WRNIP1, WSB1, WSB2, WWC1, WWC2, WWC3, WWTR1,
XAB2, XKR9, XPNPEP3, XPO1, XPO4, XPO6, XPOT, XRCC1, XRCC2, XRCC3, XRN1, XRRA1, XXYLT1, XYLB, XYLT2, YAE1, YAF2, YAP1, YBEY, YBX2, YES1, YIF1A, YIPF2, YIPF6, YIPF7,
YJU2, YJU2B, YLPM1, YPEL1, YPEL2, YPEL5, YTHDC2, YTHDF1, YTHDF2, YTHDF3, YWHAB, YWHAZ, YY1, ZAR1L, ZBED3, ZBED4, ZBTB1, ZBTB10, ZBTB12, ZBTB14, ZBTB17, ZBTB18, ZBTB20, ZBTB21, ZBTB25,
ZBTB26, ZBTB32, ZBTB34, ZBTB35, ZBTB4, ZBTB40, ZBTB46, ZBTB49, ZBTB5, ZBTB7B, ZBTB8A, ZC3H10, ZC3H13, ZC3H15, ZC3H18, ZC3H3, ZC3H4, ZC3H6, ZC3HAV1, ZC3HAV1L, ZC3HC1, ZCCHC24, ZCCHC7, ZCCHC8, ZCCHC9,
ZCRB1, ZCWPW1, ZCWPW2, ZDHHC12, ZDHHC14, ZDHHC21, ZDHHC3, ZDHHC7, ZEB1, ZER1, ZFAND2A, ZFAND4, ZFAND5, ZFAT, ZFHX2, ZFP36L1, ZFP36L2, ZFP62, ZFP90, ZFP91, ZFP91-CNTF, ZFPL1, ZFPM2, ZFTRAF1, ZFYVE1,
ZFYVE21, ZFYVE26, ZFYVE27, ZFYVE28, ZGPAT, ZGRF1, ZHX1-C8orf76, ZHX2, ZKSCAN2, ZKSCAN4, ZKSCAN5, ZKSCAN8, ZMIZ2, ZMPSTE24, ZMYM3, ZMYND10, ZMYND15, ZMYND19, ZMYND8, ZNF10, ZNF106, ZNF121, ZNF133, ZNF14, ZNF140,
ZNF141, ZNF142, ZNF143, ZNF146, ZNF148, ZNF165, ZNF169, ZNF17, ZNF180, ZNF181, ZNF189, ZNF2, ZNF202, ZNF212, ZNF213, ZNF222, ZNF224, ZNF229, ZNF23, ZNF230, ZNF239, ZNF25, ZNF250, ZNF26, ZNF260,
ZNF263, ZNF266, ZNF268, ZNF274, ZNF276, ZNF277, ZNF282, ZNF285, ZNF292, ZNF304, ZNF316, ZNF32, ZNF322, ZNF324B, ZNF326, ZNF329, ZNF331, ZNF335, ZNF337, ZNF33A, ZNF346, ZNF354A, ZNF354B, ZNF362, ZNF367,
ZNF383, ZNF384, ZNF385B, ZNF394, ZNF396, ZNF398, ZNF410, ZNF419, ZNF425, ZNF426, ZNF428, ZNF433, ZNF436, ZNF438, ZNF44, ZNF444, ZNF446, ZNF449, ZNF460, ZNF461, ZNF462, ZNF487, ZNF488, ZNF497, ZNF501,
ZNF502, ZNF503, ZNF507, ZNF510, ZNF511, ZNF511-PRAP1, ZNF512B, ZNF514, ZNF516, ZNF517, ZNF540, ZNF543, ZNF547, ZNF550, ZNF554, ZNF555, ZNF558, ZNF564, ZNF568, ZNF57, ZNF571, ZNF572, ZNF576, ZNF584, ZNF585B,
ZNF589, ZNF592, ZNF593, ZNF594, ZNF598, ZNF609, ZNF614, ZNF620, ZNF621, ZNF622, ZNF623, ZNF628, ZNF629, ZNF639, ZNF641, ZNF644, ZNF646, ZNF653, ZNF667, ZNF668, ZNF687, ZNF70, ZNF706, ZNF707, ZNF709,
ZNF710, ZNF721, ZNF730, ZNF74, ZNF740, ZNF749, ZNF75A, ZNF768, ZNF77, ZNF771, ZNF775, ZNF778, ZNF782, ZNF783, ZNF785, ZNF786, ZNF787, ZNF79, ZNF791, ZNF8, ZNF805, ZNF813, ZNF821, ZNF823, ZNF829,
ZNF83, ZNF830, ZNF837, ZNF839, ZNF843, ZNF846, ZNF860, ZNF891, ZNFX1, ZNG1B, ZNHIT1, ZNHIT2, ZNRD2, ZNRF2, ZP3, ZRANB2, ZRANB3, ZSCAN21, ZSCAN22, ZSCAN25, ZSCAN29, ZSWIM4, ZSWIM6, ZSWIM7, ZSWIM8,
ZSWIM9, ZYX, ZZEF1

Transcription factor: MTA1 (metastasis associated 1)
